Organism: Homo sapiens
Source: Enrichr library Virus-Host PPI P-HIPSTer 2020
Set type: human proteins that interact, or are predicted to interact, with a virus or viral protein
Resource: http://phipster.org/

Genes (12):
- SRC (SRC proto-oncogene, non-receptor tyrosine kinase)
- SFN (stratifin)
- YWHAG (tyrosine 3-monooxygenase/tryptophan 5-monooxygenase activation protein gamma)
- YWHAQ (tyrosine 3-monooxygenase/tryptophan 5-monooxygenase activation protein theta)
- YWHAE (tyrosine 3-monooxygenase/tryptophan 5-monooxygenase activation protein epsilon)
- YWHAZ (tyrosine 3-monooxygenase/tryptophan 5-monooxygenase activation protein zeta)
- STAT1 (signal transducer and activator of transcription 1)
- ARHGEF4 (Rho guanine nucleotide exchange factor 4)
- YWHAB (tyrosine 3-monooxygenase/tryptophan 5-monooxygenase activation protein beta)
- YWHAH (tyrosine 3-monooxygenase/tryptophan 5-monooxygenase activation protein eta)
- GRB2 (growth factor receptor bound protein 2)
- STAT3 (signal transducer and activator of transcription 3)

Gene list: Human rhinovirus A43 2A
